# congenital nonprogressive movement disorder with ataxia and eye movement abnormalities

Organism: Xenopus laevis
Source: Alliance of Genome Resources disease annotations
Evidence codes: IEA electronic annotation

A syndrome characterized by infantile hypotonia, delayed walking with an ataxic or unsteady gait, speech articulation difficulties, and ptosis, strabismus, or gaze palsies that has material basis in heterozygous mutation in the ESRRG gene on chromosome 1q41.

Associated genes (2):
- esrrg.S (estrogen related receptor gamma S homeolog): implicated via orthology, IEA based on ESRRG (Hsa)
- esrrg.L (estrogen related receptor gamma L homeolog): implicated via orthology, IEA based on ESRRG (Hsa)

Identifier: DOID:0070790
Synonyms: CONMAE
Parent terms: is a autosomal dominant disease; is a syndrome
